Regulator: mmu-miR-291b-5p
Species: Mus musculus
Database: RegNetwork

Targets (507):
Mup2, Gna13, Thsd7a, Pik3ca, Mia2, Ppp1r9a, Mbtps2, Olig3, Mtdh, Camta1, Tbcel, BC030336, Daxx, Pitx2, Ccne2, Arhgap26, Jade1, Epha7, Satb1, Snhg11, Csnk2a1, Ppp3cb, Mospd1, Eea1, Nhp2,
Tram1, Tcf4, Mcu, Gstk1, Birc6, Pak3, Sec14l1, Ddx10, Dyrk1a, Rev3l, Fut8, BC003331, Kcnd2, Nfia, Hapstr1, Rprd1b, Klhl28, Ar, Kcnj6, Slitrk1, Fndc1, Pdgfd, Kcnd3, Sostdc1, Zbtb37,
Frmd6, Cep192, Slc4a3, Serpinb7, L1cam, Prmt8, Hnrnpa2b1, Glra2, Slf2, Cnot12, Amigo2, Tbx22, Fgl2, Slc25a14, Eomes, Chmp5, Ptprf, Dock4, Adam22, Rbbp8, Rgs3, Rag1, Klrg2, Hnrnpc, Elavl1,
Klhl29, Adamts19, Mup1, Klhl2, Kbtbd2, Zmat3, Elovl3, Cdca7l, Ptar1, Slc4a11, Flna, Gosr1, Srsf11, Atg5, Nup58, Hs2st1, Jph4, Bbx, Ube2n, Atxn10, Atf2, Dpp8, Defb6, Acer3, Prpf39,
Ikzf3, Ash2l, Ap4e1, Gng10, Zc3hc1, Brd1, Kat6a, Bcap29, Bzw1, Nectin2, Ascc2, Acap3, Fhip1a, Nfe2l1, Pcm1, Paxip1, Qki, Naa30, Phf7, Lhfpl4, Xpo7, Selenok, 4933409K07Rik, Tmem106c, Nxnl2,
Lrrtm1, Rnf220, Trps1, Cbfa2t2, Sema3a, Pakap, Wdr59, Tmem39b, Ctnnbip1, Gpatch2, Omg, Gria3, Negr1, Fam76b, B230219D22Rik, Il1b, Flvcr1, Acbd3, Zfp518b, Ankib1, Vps26a, Ubqln2, Phf20l1, Mal2, Vps4a,
Nkrf, Rabgap1l, Ubr3, Tssk2, Kif26b, Foxp1, Ppp1r1c, Tmem116, Dlx2, Cd93, Kdsr, Zw10, Map3k8, Phactr3, Naa25, Ccn2, Efna4, Pou3f3, Dyrk4, Id2, Gmfb, Cntn4, Fam169a, Crk, Lypd3,
Slc4a7, Zbtb34, Tial1, Cyria, Ncaph, Idh1, Cox17, Rc3h2, Mup11, Mbtps1, Arf4, Was, Zfp91, Dcun1d3, Ppp4r2, Reep1, St8sia1, Armcx6, Zfp423, Mapre2, Elavl4, Slc10a7, Kat2b, E130308A19Rik, 4930503E14Rik,
Creb1, Ptk2b, Nasp, Grin2b, Mtus1, Syt5, Egr2, Ints6l, Mtmr3, Rai2, Sptssb, Mff, Slc41a1, Celf2, Golim4, Gas2l3, Hsd11b2, Mettl14, Atl2, Phf1, Cemip2, Morf4l1, Ubqln1, Aadat, Zfand6,
Med12l, Rad54l2, Elk1, Mbnl2, Glce, Prok2, Zbtb44, Pabir2, Tent4b, Sptssa, Uqcrfs1, Vps13b, Irf2bpl, Mitf, Gcc1, Abca1, App, Tgfbr3, Yy1, Tent2, Mapk8ip2, G3bp2, Rassf4, Gmeb2, Lrig2,
Zfx, Efna2, Sbno1, Sfmbt2, Tbl1xr1, Celf4, Cacna2d1, Krit1, F3, Zxdb, D630008O14Rik, Pbx1, Smad1, Polr3e, Ccdc32, Krcc1, Zfp704, Actr3, Syngr1, Dapk1, Fndc3b, Atrnl1, Gm6498, Zeb2, Dcx,
Sdhd, Zbtb24, Spcs2, Nhsl3, Ets1, Cul5, Dad1, Slc4a10, Smim45, Spink5, Laptm5, Slc2a1, Nf1, Sowaha, Endod1, Acss3, Zfp281, Elavl2, Cc2d1b, Foxp2, AI837181, Rpgrip1l, Samd4, Gcn1, Cd320,
Caap1, Rcc1, Slc44a5, Ereg, Shq1, Polr1h, Mindy2, Sec31a, Adcyap1, Ywhah, Pip4k2a, Myo5b, Pim1, Eif5b, Ca10, Cpeb2, Sez6l2, Rad23a, Bri3, Enox2, Rragd, Nfatc3, Retnla, Rufy3, Pik3r3,
BC049635, Hmgn5, Zcchc2, Ccdc47, Saysd1, Tmcc1, Nek3, Sema5a, Samtor, Mospd2, Hmga1, Smad5, Agtr2, Tcerg1, Alx1, Nsmce4a, Sap130, Mb21d2, Ccdc85a, Morc4, Hspb2, Hacd2, B4galt3, Cast, Son,
Fyttd1, Hey1, Tfcp2l1, Galnt12, Lamp2, 1700025G04Rik, Sat1, Zfp831, Scml2, Igsf10, Pip5k1a, Cyp51, Hoxd8, Tgfbr1, Dsg3, Zdhhc5, Setd7, Kcnip4, Slc35d3, Cdc42bpa, Arl5a, Cluh, Lbp, Pskh1, Rbbp7,
Srgap2, Aamp, Cpsf6, Sin3a, Qprt, Psd3, Mbip, Myzap, Gabpb1, Xpnpep1, Nr6a1, Fam13c, Pkd2l2, Mxi1, Pde7a, Bcl9, Tia1, Ankrd44, Scn9a, Ostf1, Ubn1, Copz1, Hdac9, Sp1, Ubxn1,
Washc4, Ldlrad3, Cfl1, Svil, Cxxc5, Dlg5, Creld2, Gnal, Hycc1, Glycam1, Celf1, Fmn1, Klhdc8b, Rab3c, Nxph1, Agps, Zfr, AI597468, Cxxc4, Smtn, Siglec1, Kpnb1, Trim32, Hnrnpr, Fam163a,
Hspa13, Rab21, Mtch2, Dpyd, Atxn1, Pak5, Socs3, Has2, Pax3, Otud5, Slc7a11, Cntn3, Sash1, Mbtd1, Cul2, Chtop, Rasa2, E2f1, Nos3, Ebf3, Med13l, Zmynd11, Aff4, Kcna1, Rnf145,
Lif, Il22ra2, Stambpl1, Lhfp, Ptprg, Cks1b, Dazap2, Fam53a, Seh1l, Ddx50, Zswim9, Psen1, Mapk7, Sall1, Pias2, Ppp2r2b, Tent4a, Tnrc6a, Acd, Wdr37, Trim9, Phtf2, Sec62, Brca1, Erbin,
Mgarp, Relch, Msantd3, S1pr1, Nrf1, Syncrip, Vbp1, Ywhag, Dicer1, Scn10a, Nfatc2, Brpf3, Defb4, Fgb, Rap2b, Pcdhb4, Rhov, Zfp148, Ide, Med1, Nup93, Entpd7, Sestd1, Trim41, Nlk,
Hectd2, Mageb18, Gprc5b, Jag1, Hnrnpm, Khdrbs3, Dynlt3
